Gene set: egg morphology variant WBPhenotype:0000037
Species: Caenorhabditis elegans
Database: WormEnrichr library Phenotypes WormBase 2018
Set type: genes associated with a phenotype

Genes (11):
- bltp-3B (Chorein N-terminal domain-containing protein)
- dpy-11 (Thioredoxin-related transmembrane protein 1)
- egg-6 (Leucine-rich repeat-containing protein egg-6)
- hars-1 (Histidine--tRNA ligase)
- let-4 (Leucine-rich repeat-containing protein let-4)
- nhr-6 (Nuclear hormone receptor family member nhr-6)
- puf-10 (pseudo)
- puf-5 (Pumilio domain-containing protein 5)
- puf-6 (Pumilio domain-containing protein 6)
- puf-7 (Pumilio domain-containing protein 7)
- spe-11 (Spermatocyte protein spe-11)
